Organism: Schizosaccharomyces pombe
Source: Gene Ontology annotations
Aspect: cellular component
Evidence codes: IBA biological aspect of ancestor; IEA electronic annotation

Genes annotated directly (3):
- atg8 (autophagy-associated protein Atg8): is active in, IBA | located in, IEA
- atg12 (autophagy-associated ubiquitin-like modifier Atg12): is active in, IBA
- ykt6 (SNARE protein Ykt6): is active in, IBA

GO term: autophagosome membrane
The lipid bilayer surrounding an autophagosome, a double-membrane-bounded vesicle in which endogenous cellular material is sequestered.
Identifier: GO:0000421
Synonyms: autophagic vacuole membrane
Parent terms: is a vacuolar membrane; part of autophagosome
